Cell type: Inflammatory cancer‐associated fibroblast (iCAF), Bladder, Bladder Cancer
Species: Homo sapiens
Database: CellMarker 2.0
Papers: Single-cell RNA sequencing highlights the role of inflammatory cancer-associated fibroblasts in bladder urothelial carcinoma. Nature communications 2020 (PMID 33033240)
Tissue: Bladder
Condition: Bladder Cancer

Marker genes (1):
- COL1A1 (collagen type I alpha 1 chain): experiment (PMID 33033240)
